Organism: Mus musculus
Source: RegNetwork

Targets (3):
Foxp3, Rpgrip1l, Sox2

Regulator: Myef2 (myelin basic protein expression factor 2, repressor)
